Organism: Homo sapiens
Source: Orphanet rare diseases and associated genes

Associated genes (5):
- IDH1 (isocitrate dehydrogenase (NADP(+)) 1): disease-causing somatic mutation(s), PMID:28297624
- ASXL1 (ASXL transcriptional regulator 1): disease-causing somatic mutation(s), PMID:28297624
- TET2 (tet methylcytosine dioxygenase 2): disease-causing somatic mutation(s), (not yet assessed) PMID:19557078
- DNMT3A (DNA methyltransferase 3 alpha): disease-causing somatic mutation(s), PMID:28297624
- IDH2 (isocitrate dehydrogenase (NADP(+)) 2): disease-causing somatic mutation(s), PMID:28297624

Disease: Acute myeloid leukaemia with myelodysplasia-related features
A rare acute myeloid leukemia (AML) characterized by the presence of acute leukemia with at least 20% peripheral blood or bone marrow blasts with morphological features of myelodysplasia, or occurrence in patients with a prior history of a myelodysplastic syndrome (MDS) or myelodysplastic/myeloproliferative neoplasm, with MDS-related cytogenetic abnormalities, in the absence of specific genetic abnormalities characteristic of AML with recurrent genetic abnormalities. Prior cytotoxic or radiation therapy for an unrelated disease must be excluded. The condition occurs mainly in elderly patients and is rare in children. Patients often present with severe pancytopenia. Prognosis is generally poor.
Identifier: ORPHA:86845
Parent terms: is a Acute myeloid leukemia
